# vvl (ventral veins lacking)

Organism: Drosophila melanogaster
Source: TFLink, small-scale evidence

Targets (5):
- vvl (ventral veins lacking): DNase I footprinting,electrophoretic mobility shift assay,inferred by curator [ORegAnno,REDfly]; PMID 20965965, 20457811, 8657157, 26578589
- Sox15 (Sox box protein 15): electrophoretic mobility shift assay [REDfly]; PMID 20965965, 19232522
- phtm (phantom): electrophoretic mobility shift assay [REDfly]; PMID 20965965, 24945799
- sli (slit): electrophoretic mobility shift assay [REDfly]; PMID 20965965, 10844029
- vg (vestigial): DNase I footprinting,inferred by curator [ORegAnno,REDfly]; PMID 20965965, 26578589, 10862753
